Organism: Macaca mulatta
Source: Gene Ontology annotations
Aspect: biological process
Evidence codes: IBA biological aspect of ancestor; IEA electronic annotation

Genes annotated directly (8):
- SLC38A2 (solute carrier family 38 member 2): involved in, IBA; IEA
- SLC38A9 (solute carrier family 38 member 9): involved in, IEA
- SLC38A5 (solute carrier family 38 member 5): involved in, IEA; IBA
- SLC38A3 (solute carrier family 38 member 3): involved in, IBA; IEA
- SLC38A7 (solute carrier family 38 member 7): involved in, IEA
- SLC1A5 (solute carrier family 1 member 5): involved in, IEA
- SLC38A6 (solute carrier family 38 member 6): involved in, IBA
- SLC38A1 (solute carrier family 38 member 1): involved in, IBA

GO term: L-glutamine transport
The directed movement of glutamine, 2-amino-4-carbamoylbutanoic acid, into, out of or within a cell, or between cells, by means of some agent such as a transporter or pore.
Identifier: GO:0006868
Parent terms: is a neutral amino acid transport; is a L-amino acid transport
Child terms with annotated genes: L-glutamine secretion (1); L-glutamine import across plasma membrane (2)
